Organism: Homo sapiens
Source: miEAA, NPInter mature

microRNAs (52):
- hsa-miR-1-3p
- hsa-miR-103a-2-5p
- hsa-miR-107
- hsa-miR-124-3p
- hsa-miR-128-3p
- hsa-miR-1283
- hsa-miR-132-3p
- hsa-miR-143-3p
- hsa-miR-145-3p
- hsa-miR-15b-3p
- hsa-miR-16-2-3p
- hsa-miR-195-3p
- hsa-miR-196a-3p
- hsa-miR-198
- hsa-miR-199a-3p
- hsa-miR-199b-3p
- hsa-miR-200b-3p
- hsa-miR-200c-3p
- hsa-miR-205-3p
- hsa-miR-206
- hsa-miR-212-3p
- hsa-miR-216a-3p
- hsa-miR-27a-3p
- hsa-miR-27b-3p
- hsa-miR-30a-3p
- hsa-miR-30d-3p
- hsa-miR-30e-3p
- hsa-miR-3129-5p
- hsa-miR-3143
- hsa-miR-3163
- hsa-miR-34c-3p
- hsa-miR-3681-3p
- hsa-miR-4282
- hsa-miR-429
- hsa-miR-486-3p
- hsa-miR-497-3p
- hsa-miR-512-3p
- hsa-miR-5195-3p
- hsa-miR-520d-3p
- hsa-miR-524-3p
- hsa-miR-542-3p
- hsa-miR-545-3p
- hsa-miR-548q
- hsa-miR-553
- hsa-miR-573
- hsa-miR-574-3p
- hsa-miR-582-3p
- hsa-miR-613
- hsa-miR-648
- hsa-miR-802
- hsa-miR-892a
- hsa-miR-944

microRNA set: ERMP1
